Organism: Homo sapiens
Source: Enrichr library Rummagene signatures
Set type: gene sets mined from supplementary tables of open-access papers
Resource: https://rummagene.com/

Labelled up (444):
ABCE1, ABCF2, ABCF2-H2BK1, ABHD17C, ABHD5, ACO1, ADAMTS1, ADAMTS18, ADAMTS4, ADAMTS9, ADTRP, AIMP2, AK4, AK4P3, ALDH1A3, ALDH1B1, ANTXR2, APLN, ARHGAP22, ARHGAP29, ARL13B, ARPC5L, ASAH2, ASB1, ASNS,
ATAD3A, ATAD3B, ATAD3C, ATIC, ATP2A1, BAG3, BCCIP, BCL2A1, BHLHE40, BMI1, BMP2, BMS1, BNC1, BOP1, BRIX1, BYSL, BZW2, C1QBP, CA13, CBS, CCDC86, CCNA1, CCNB3, CCND1, CCT2,
CCT4, CCT5, CCT6A, CCT8, CD44, CDC25A, CDC42EP3, CDCP1, CDKN2A, CDKN2B, CEP170, CFAP298, CFAP45, CHCHD4, CHST2, CISD1, CMSS1, COA4, COA7, COL13A1, COMMD3-BMI1, CORO2B, CTPS1, CYCS, DAW1,
DDI2, DDX18, DDX21, DDX31, DHX34, DHX37, DIMT1, DKC1, DLAT, DNAAF2, DNAH5, DOCK10, DPF3, DPH2, DUSP1, DUSP4, DUSP5, DUSP6, E2F5, E2F7, EBNA1BP2, EEF2KMT, EGR1, EIF2S1, EIF3A,
EIF3J, EIF4A1, EIF4B, ELOA, EMC8, EMG1, ENOPH1, ENTPD7, ESF1, ESM1, ESRRA, ETF1, ETS2, ETV4, EXOSC2, F2RL1, FABP5, FABP5P3, FAM107B, FAM216A, FAM86B1, FAM86B2, FARSB, FASTKD2, FASTKD3,
FGF16, FJX1, FKBP4, FOS, FOSL1, FST, FZD8, GABBR2, GAL, GART, GBA2, GDAP2, GEMIN5, GFM1, GLDC, GNL2, GNPNAT1, GPHN, GPR157, GPR3, GPR4, GRPEL1, GSPT1, GTF2H2, GTF2H2C,
GTF2H2C_2, GTF2H3, GTPBP4, HAS3, HBEGF, HEATR1, HEATR3, HECW2, HK2, HLX, HMBS, HMGA2, HNRNPAB, HOMER1, HOXB9, HSP90AB1, HSP90AB3P, HSPA4, HSPA9, HSPD1, IARS1, IDH3A, IFRD2, IMP3, IMP4,
IMPACT, INPP5F, IPO5, IPO7, ISG20L2, IVNS1ABP, JAG1, JUN, KCNG1, KCNMA1, KITLG, KNOP1, KPNB1, LAMC2, LRP8, LRRC59, LTV1, LYAR, MAK16, MAP2K3, MARCHF3, MARS2, MCMBP, METTL1, MFSD2A,
MGLL, MICAL2, MMP1, MOCOS, MPHOSPH10, MPHOSPH6, MPP4, MRPL3, MRPS12, MRPS2, MRTO4, MT1X, MT2A, MTAP, MTHFD1L, MYADM, MYBBP1A, MYO1B, NAA15, NAF1, NAT10, NDST1, NDUFAF4, NEIL2, NIFK,
NIP7, NIPAL1, NLE1, NLN, NOC2L, NOL10, NOLC1, NOP14, NOP16, NOP2, NOP56, NOP58, NPM1, NPTX1, NR2C2AP, NR4A1, NRIP3, NSUN2, NTM, NTSR1, NUCLEOLIN, NUDC, NUDCD1, NUP88, NXT1,
ODC1, ORC5, OXNAD1, PA2G4, PAICS, PAK1IP1, PALB2, PALM2AKAP2, PAM16, PCDH9, PCSK1, PDCD11, PDCD2L, PES1, PFDN2, PFKFB3, PGAM5, PHLDA1, PHLDA2, PIGW, PINX1, PITPNC1, PLAUR, PMM2, PNMA2,
PNO1, PNP, POLM, POLR1B, POLR1E, POLR1G, POLR3A, POLR3D, POLR3E, POLR3G, POLR3H, PPAN, PPAN-P2RY11, PPAT, PPM1G, PPRC1, PRMT1, PRMT3, PRMT5, PRSS1, PRSS2, PRSS3, PRSS3P2, PSTPIP2, PTP4A1,
PTPN7, PTPRD, PTPRF, PTRH2, PUM3, PUS1, PUS7, PWP1, RAB3IP, RABEPK, RAN, RANBP2, RASSF8, RBM28, RCC1, RCL1, RGS10, RGS2, RIOK1, RIOX2, RNASEH1, RPF2, RPL22L1, RPS6KL1, RRP1,
RRP12, RRP15, RRP8, RRP9, RRS1, RSL1D1, RUNX1, RUVBL1, RWDD4, SAMD5, SAR1B, SEH1L, SEMA7A, SERBP1, SERPINB2, SERPIND1, SET, SETSIP, SFRP1, SFXN4, SLC17A9, SLC19A2, SLC1A5, SLC25A15, SLC25A19,
SLC25A22, SLC25A32, SLC25A33, SLC35F2, SLC38A1, SLC43A3, SLC45A4, SLC46A1, SLC4A7, SLC7A1, SMIM15, SMN1, SMN2, SMS, SMTN, SMURF2, SNRPA1, SPOUT1, SPRY2, SPRY4, SRFBP1, SRM, SRSF3, SRSF7, SRXN1,
STARD13, STC1, STC2, STEAP1, STEAP1B, STEAP3, STIP1, STK39, SURF6, SYNCRIP, TAMM41, TATDN3, TCP1, TENM3, TFAM, THBD, TIGAR, TIMM44, TLL1, TMA16, TMEM158, TMEM45B, TNFRSF10A, TNFRSF10B, TNFRSF10C,
TNFRSF10D, TNFRSF12A, TNFSF15, TNIK, TOE1, TOMM34, TOMM40, TRIB1, TRMT6, TSBP1, TSEN2, TSPAN13, TSR1, TTC4, TUBE1, TWNK, UAP1, UBIAD1, UCHL5, UCK2, UQCC4, URB1, URB2, USP45, UTP14A,
UTP14C, UTP15, UTP4, VEPH1, WDR12, WDR3, WDR36, WDR4, WDR43, WDR74, WDR89, XIRP2, XPO5, YES1, YRDC, ZNF503, ZNF670, ZNRF3, ZPR1

Gene set: PMC7447191-res-127-727-s005.xlsx-GENES UP KRAS-User ID
Study: PMC7447191
